Set: mir493
Organism: Homo sapiens
Source: Harmonizome dataset GeneRIF Biological Term Annotations
Set type: biological term
Association: gene-biological term associations from literature-supported statements describing functions of genes
Measurement: association by literature curation
microRNA 493. microRNAs (miRNAs) are short (20-24 nt) non-coding RNAs that are involved in post-transcriptional regulation of gene expression in multicellular organisms by affecting both the stability and translation of mRNAs. miRNAs are transcribed by RNA polymerase II as part of capped and polyadenylated primary transcripts (pri-miRNAs) that can be either protein-coding or non-coding. The primary transcript is cleaved by the Drosha ribonuclease III enzyme to produce an approximately 70-nt stem-loop precursor miRNA (pre-miRNA), which is further cleaved by the cytoplasmic Dicer ribonuclease to generate the mature miRNA and antisense miRNA star (miRNA*) products. The mature miRNA is incorporated into a RNA-induced silencing complex (RISC), which recognizes target mRNAs through imperfect base pairing with the miRNA and most commonly results in translational inhibition or destabilization of the target mRNA. The RefSeq represents the predicted microRNA stem-loop. [provided by RefSeq, Sep 2009] (NCBI Entrez Gene Database, 574450)

Genes (4):
FZD4 MAP2K7 MIR493 RHOC
